# NST1 binding targets (part 2 of 2)

Organism: Arabidopsis thaliana
Source: Plant Cistrome DAP-seq (O'Malley et al. 2016)
Assay: DAP-seq on native, methylated leaf genomic DNA
Peaks: 11344
Target rule: peak summit from 1,000 bp upstream to 200 bp downstream of the gene start

Genes with a peak near their start, continued:
AT2G46690, AT2G35900, AT4G16380, ABCB11, RGLG2, RLP12, AT5G25040, RL6, AT1G22660, RAB1A, BCS1, AT1G44120, MEE23, EDA12, GH9A1, AT1G65110, DBR1, AT4G01895, AT3G03400, AT5G04386, ADK1, AT1G66920, CYC1BAT, VCL1, emb1273,
AT5G41780, AT5G01120, ENODL20, CF9, CXE18, MCM5, NRPD1A, AT3G60080, ENODL18, AT5G35740, AT4G12065, AT2G43930, LIN2, AT3G21570, NHL1, GRIK1, AT4G13840, AT1G12290, AT3G47920, LIF2, AT5G59055, AT1G08790, AT5G60610, AT1G15385, AT4G36560,
AT3G51632, MLP-300B, AT5G36260, AT1G22700, MC2, AT1G15450, AT1G19320, AT1G05562, YUC6, AT1G13850, AT5G42850, AT5G53635, CIP4, AT4G20860, PR1, AT1G56045, AT4G22470, AT1G75280, bZIP7, AtMYB103, AT1G60740, AT2G22650, DL1, PPa5, ANNAT8,
UMAMIT42, PLP8, AT4G25070, AT2G20080, AT5G50290, SCRL23, AT3G51730, AT2G26850, AT1G65342, AT2G29520, AT3G21781, AT2G04920, AT4G21705, AT5G51110, PRA8, AT5G47455, NSL1, AT1G63010, LTP5, AT3G53550, AT4G20200, AT2G34580, TRM4, AT2G29220, SLK2,
AT3G46260, AT5G54820, VPS46.1, AARE, AT3G56350, AT1G31240, AT5G50340, AT1G12320, PDLP8, AT3G15960, SCRL27, MEB1, AT5G58120, AT5G48440, MIR397a, AT3G47670, AT4G39530, LPPbeta, ABCC10, AIRP1, AT4G04980, AT3G44450, CYP704A1, AT4G32785, MBD9,
AT1G20100, CPK26, EXPA24, RALFL7, AT1G31080, IBH1, AT1G67270, AT3G50030, TLP3, AT2G18890, OZF2, AT2G32970, AT3G45830, NATA1, XTH18, AT5G37160, CBL7, AT2G17845, AT5G48500, AT4G30662, AOX2, AT4G18900, AAE13, AT3G57680, AT3G50190,
SK2, AGL51, AT4G25290, AT3G46450, AT4G26460, AT1G21529, AT2G31862, IPP2, CYP707A2, CRK8, AT1G55830, AT1G28280, NPR3, AT5G60335, AT3G14170, AT5G12100, AT5G39580, AT3G07570, WRKY11, AT2G02410, AT4G03180, AT4G30310, AT1G79570, Phox4, AT2G36480,
PEX11D, AT5G01215, AT1G10190, AT5G50500, RPS6, AT1G42120, AGL8, CUL3B, RR20, AT5G39430, DG1, DCP1, AT2G43240, FRA1, AHG2, AT5G67340, AT1G10790, AT1G74610, EDA35, AT5G18780, RGF2, AT4G21300, AT2G24300, SYP52, AT5G53050,
AT1G16860, SPL7, TRM31, GlcNAc1pUT2, AT1G16950, ILR2, TIM17-1, ULI3, AT1G18490, CYP71A25, UGT73B3, AT3G51325, DAR2, NAC052, ARI12, CYP71A23, MSL6, AT3G61300, AT4G01030, CYP71B23, AT3G07080, AT5G04267, AT3G22770, AT4G28290, GRL,
AT1G28870, AT3G56160, AT3G07890, AT1G56555, SK13, AT5G24080, ARO1, AT1G71780, AT1G73770, AT1G02575, AT4G16790, TUA4, AT2G29820, AT2G28270, PWD, SBTI1.1, AT3G62120, AT2G24370, CYP71B13, AT4G29905, AT4G28405, AT2G41451, PSK1, AT1G24420, AT5G62840,
AT3G63050, CXE20, AT5G46710, AT4G18230, POP2, TSO1, AT5G40470, AT5G07090, AT2G37470, AT3G45670, CHI, AT3G17370, AT5G09850, CYP704B1, GLE1, AT1G47280, TON1A, AT1G03990, ABCF4, AT4G25780, AT3G57800, ABCA6, SCPL7, SnRK1.3, AT3G06240,
UMAMIT28, AT4G31810, AT2G21360, ASE3, NOL, AT1G23052, NAKR3, AT3G53402, AT1G72140, AT3G14520, AT5G64780, AT4G27290, AT5G39380, AT1G29240, AT3G42850, AT1G02550, AT4G32020, PPR336, AT1G26800, AT5G25102, AT4G35710, AT5G09770, AT3G04820, AT4G14226, AT2G19120,
AT4G08760, AT2G07213, AT4G05260, AT3G56580, AT4G11580, TDX, AT3G44765, ABCI16, MIR834, ALP, GSL09, AT2G22795, IQD26, FKBP13, AT1G54410, AT5G58412, GSTU18, AT2G42670, AT3G49305, AT2G21480, AT1G11860, AT3G01313, HOL2, AT5G02830, AT1G29210,
PLL5, SP1L5, AT5G55060, AT5G65920, ABCA2, AT1G47680, AT5G01070, AT5G63690, AT1G31990, AT5G44770, TRFL1, AT3G19620, LCR32, KCS6, AT4G31265, TRM82, CRTISO, AT5G19860, PI4K GAMMA 1, XPB1, NF-YA2, AT1G20550, FRS8, AT2G20360, AT1G72220,
ISI1, SS4, BGAL9, RANGAP1, AT2G35120, AT1G03960, AT4G21366, BAT1, CEP3, ATG18B, TDR1, AT1G78990, AT3G13010, AT5G59540, AT1G65150, AT4G11570, PHE1, eIF6B, AT2G10340, AT4G34930, AT1G61880, AT3G07115, SUC9, ZCF125, AT1G49110,
AT1G56270, BLH3, APX5, ELP6, AT4G26580, CFM3A, AT5G19670, ARAC5, AT5G19150, AT1G57777, TRM3, AT3G50990, AT1G50070, AT4G32140, AT1G10800, AT5G22791, AT2G15740, AT1G75600, AT5G25430, AT2G29263, AT2G33855, AT4G33040, AT5G62150, AT2G47530, ACS2,
AT3G58340, HAC12, AT4G17990, AT3G48070, AT4G08351, LOG5, ERF8, ERD7, MGP4, UGE1, EXPA5, AT3G60760, AT5G64855, ACHT4, BGAL12, AT3G56410, AFO, AT1G50100, UBA1A, AT3G27900, AT1G23560, WHY1, MOP10, PTAC16, AT1G49390,
AT5G52490, AT3G50910, AT2G21780, AT5G08250, HAI1, AT4G10430, LCR19, AT4G05494, AT3G22440, AT5G47190, AT1G32020, GALS2, AT5G06450, AT1G43630, AT3G21755, AT4G17260, PUP1, IPMI2, RAD5, AT5G14470, CSLB02, AT1G72590, AT2G32070, AT1G11100, AT5G54370,
SAT32, EMB1270, AT1G30755, ASL1, AT1G55760, CPK14, AT2G24390, MC6, AT3G02670, NRAMP2, CNGC16, AT4G22754, CRD1, AT5G38270, CRK40, AT3G24460, AT1G24530, AT4G37409, AT3G05570, AT2G34540, AT2G29860, AT2G28401, AT5G47440, AT1G29720, RABG3B,
AT5G60615, AT5G14690, AT4G31200, APC1, TIL, APK2A, GTE3, AT3G08530, ADF4, SHN1, AT5G48385, SAUR29, AT2G14440, AT3G27860, AT5G48730, AT2G29250, AT2G27740, ABCG41, AT5G66050, AT5G38700, AT5G53880, AT5G24940, RTFL11, MIR777, AT3G45310,
AT3G18670, AT1G30757, MYB120, AT3G50640, LAS, ARPC3, AT2G30925, AT2G33300, AT3G51360, AT5G26250, CYP702A3, AT1G09300, AT5G47590, GPX4, AT4G11690, AT4G03340, AT3G11415, AT1G53815, NAC032, CSLB03, URH2, SCRL20, AT3G18773, AT2G19320, ckl12,
AT1G23830, CRT1b, AT1G34110, SLK3, LAC6, AT1G77790, GLP4, AT3G26010, OEP6, AT3G47010, AT5G67410, AT1G80620, AT3G12540, AT1G27090, NF-YA10, IQD13, AT1G64020, ORC3, AT5G18850, TMT1, AT1G06923, AT1G33820, AT5G54760, RLP21, MYB83,
AT3G45730, bZIP68, SKIP1, AT3G07900, AT1G75640, WRKY9, TRANS11, ABCA3, AT1G12390, AGL101, AT1G11240, ADF6, AT3G26910, ACD2, AT1G11520, AT5G44400, GER1, AT4G39760, CRK14, AT5G27310, UBQ10, GATL3, AT1G63300, AT3G20655, AT1G50970,
NACA3, AT5G24316, AT5G09480, PELPK2, AT2G18193, AT5G60320, AT1G58245, AOX1B, NDL3, AT5G41550, AT1G60730, AT4G25770, AT3G03130, ACS8, AT1G61360, BRH1, CRK16, AT5G14550, AT5G42490, Nek7, AT4G16490, AT1G62820, AT5G49280, AT3G51320, AT1G27480,
AT2G41945, ARFA1D, AT1G29010, MUB6, AT4G04404, CIP1, EDA30, ABCG24, AT1G79640, TRM14, AT1G51720, AT1G71280, AT1G57565, AT4G28370, AT1G12211, UGT85A1, GLYI7, AT2G05360, AT3G51265, AT5G14890, MIR416, VAMP721, PRA1.B3, HVA22J, AT1G75870,
STP6, AT4G00600, AT4G24025, AT5G62300, AT1G63240, AT5G24180, AT1G61640, AT5G55830, AT1G73320, PPa3, AT3G12850, AT4G37820, AT1G34490, AT4G21780, AT4G19006, AT1G72500, AT2G18720, AT5G67040, ROPGEF7, DREB2C, AT1G19020, KCS10, MIR851, AT4G03010, AT1G18470,
AT2G02660, MAPKKK21, GSNAP, AT2G33190, AT1G75510, AT4G38350, TBL14, AT3G48240, AT5G38250, EDD1, AT3G24450, AT2G30220, AT3G60050, AT1G62130, HSF4, AT4G05310, BCA3, PLDALPHA3, BUBR1, CRF8, AT1G70110, AT1G71290, AT1G63740, AT4G36988, AT5G54850,
NAF1, AT4G08160, RLP30, AT2G23650, AT1G21480, AT5G05910, AT4G01130, AT1G19310, LST8-2, GLR3.4, AT2G29300, AT3G45210, AT1G80580, RAC2, AT2G43700, TPR12, AT5G38240, AT2G21980, AT1G16650, AT5G57080, AT5G42223, AT1G73020, AT5G19580, AT4G09300, CESA4,
AT3G06035, HOS3-1, AT3G49970, ARI10, AT1G27700, CSI1, AT4G24231, NRPB12, AT3G54804, AT3G20160, DREB19, AT3G55920, AT3G49890, AT1G31335, CID7, AT1G20530, AT3G18950, AT5G47000, AT4G34215, PRB1, AT2G03330, AT5G17380, 4CL1, AT1G70640, AT2G18200,
AT2G03750, AT4G33560, AT1G44830, AT3G16930, AT3G18680, SPL2, AT3G44150, AT1G49990, TRIP-1, PRPL11, AT5G10570, AT3G53065, AT4G00780, BHLH32, NHL25, ABAP1, AT1G70630, HA8, AT3G20680, AT1G70550, SQS2, AT1G76580, ACX5, PIMT2, AT2G31930,
AT1G51650, AT4G03175, AT1G80745, IRT3, AT5G13440, AT5G43460, HB2, AT3G05150, AT5G46640, AT3G24614, AT3G45760, AT3G62097, AT1G58120, AT3G01190, AT5G49350, AT4G27350, AT3G11130, AT2G37660, AT4G08310, AT3G46890, TAS3, AT4G20430, ABCG16, AT5G13845, KIS,
GUS2, AT3G01570, AT1G08340, CDC25, SCPL45, AT1G60545, CRK13, AT5G23710, AT1G33475, CASP5, PAO3, PEPC1, AT1G32250, AT5G10210, MS2, TGA7, UBQ9, FAD5, AT3G24240, AT1G23570, AT3G57950, MPK20, MMZ1, AT2G34010, NAC2,
AT1G13470, SAUR20, AT3G27390, AT1G53550, CBSX3, THFS, AT1G60505, AT2G41780, AT5G55055, GGPS6, AT1G57630, EBS3, AT4G14225, AT2G42290, AT4G04730, AT3G45040, AT1G49032, AT1G52910, AT1G14940, AT5G02385, NYC1, FUS12, VPS34, ICK1, AT1G53440,
AT5G18920, AT5G55110, AT2G16580, SUMO1, AT5G20310, LCB1, AT2G17740, AT3G57450, AT3G59910, MIR156h, AT3G04545, AT3G48840, UGT85A4, RPL24A, IAA11, ROPGEF9, AT1G61610, AT5G38396, MEE69, MYB115, AT1G78820, YUC8, NIP1, AT4G09440, NHL3,
PHOT1, CARA, AT4G10510, AT4G17270, NAC050, AT3G09510, AT5G54630, AT3G57790, AT1G29640, AT1G45238, AT3G54290, AT5G61340, AT3G02390, AT5G06010, AT1G74870, KLCR1, HMA2, HCEF1, NFU5, AT4G18450, UBQ11, AT2G29870, BUG22, AT1G52220, AT3G18957,
AT5G14030, AT3G27250, LHCB2.3, CYP76C4, AGP12, AT3G29300, ACR8, MGP, AT3G48450, CYCD7;1, AT1G34050, AT2G37150, AT5G65320, MYB97, AT4G22560, AT5G53020, U6-26, AT1G27690, HOG1, RLP20, AT4G05540, AT3G43430, AT1G70780, PTAC2, ATTPPA,
AT3G62620, NAT7, PLT2, AT1G34070, AT3G15534, AT2G40400, AT1G03720, ZFP11, RABA1g, AT3G13600, RAB8C, AT1G55210, EXO70A2, AT5G11930, RECA3, AT3G06220, AT1G31460, AT4G30050, REM22, SVL4, CRK11, AT5G10946, LUL2, AT3G28510, AT3G04330,
AT1G16225, AT5G26190, DRP5A, NAC042, AT1G55930, AT3G19790, ANNAT3, EXO70H1, SPK1, MEE66, AT1G57760, AT3G12830, AT1G32920, AT1G22860, AT1G06135, AT4G09130, AT3G48020, TAF14, AT3G58410, CDKC;1, AT2G26490, AT2G17710, TBL43, AT3G47020, AT5G01734,
AT5G55330, SRS, AT5G18030, C/VIF1, AT2G07020, MYB88, AT3G59765, AT4G18100, FLA9, AT2G33620, AT3G61960, U6-1, AT3G05910, AT3G19300, AT5G40880, AT4G34780, AT3G52550, DPB, AT5G40750, MOS2, ATK3, AT3G01060, CID12, PSF2, TCH2,
AT4G23780, AT5G02000, RAN-1, AT5G09430, IQD10, SLAH1, AT1G32780, CHX3, GRP4, AT3G28780, AT4G00752, GATA16, CLE22, AT3G03405, TRFL4, AT1G26720, AT4G37175, AT3G16510, PDV2, AT3G30705, AT59, AT5G42570, AT1G53930, AT1G50575, AT1G04910,
ENODL14, AT4G36120, AT1G66130, SYTD, RALFL24, GGH3, AT5G23535, AT2G44090, AT2G40200, GSTU2, YUC4, AT3G02650, AT1G23520, AT2G26610, AT1G51410, VAB2, AT4G34220, NAC010, AT1G52430, ARF1, AT3G14431, AT1G60525, PRMT10, AT1G78620, AT2G35945,
ENODL6, OTP86, AT3G08490, EMB3137, AT3G04150, AT3G61290, PSB28, HLS1, AT4G09100, AT1G34520, SMT2, AT1G16180, TCP24, HP6, AT4G22265, AT4G16050, AT1G16905, PHS1, ARV1, AT5G04480, CYP96A4, DREB2A, AT4G00560, DWA2, AT5G36240,
AT5G59050, AT4G33610, AT4G23510, CYP71B2, AT1G09580, AT5G53380, AT2G05320, TAPX, AT5G35640, CBL3, AT3G28540, RALF23, AT5G49640, AT4G36610, OFP17, RPT5B, AT5G60070, UGP1, PHB7, AT3G16610, AT4G22758, CEL5, FIM1, AT1G35350, AT4G28450,
AT3G26880, MPK1, AT4G31510, SPL5, PYL2, AT1G02670, AT4G39700, ABCG3, LAG13, AT1G30910, AT5G67455, XLG2, AT4G28160, ATSRL1, GRXS13, AT4G15150, MES10, AT1G15350, AT1G48950, BT1, AT1G15760, AT1G08040, RR17, AT5G64090, AT5G40140,
AT5G45440, AT1G28000, AT3G51690, AT3G58020, DR4, AT1G47885, AT5G40720, AT4G23350, TIM13, AT1G48220, AT3G24535, MLO13, MIR398c, AT2G01920, AT5G61050, AT1G17300, AT2G01023, AT2G46170, SNF7.2, FLS2, AT5G18420, AT1G01390, AT5G04170, AO1, OFP3,
AT2G32820, AT1G20030, AT5G02980, PI, AT1G53370, AT1G04380, AT4G36190, AT5G01980, RFC1, CCL, AT1G53705, AT5G57270, AT2G25360, BXL2, DIN9, AT3G26130, Toc90, AGL83, SWEET12, EXO70H6, AT2G23110, ANX2, AT4G26830, AT1G33970, ILL5,
RPN1B, BOR5, AT3G01030, AT1G25300, AT5G53700, MIR172d, AT5G52480, AT5G02960, AT3G20220, AT1G74800, AT5G44360, AT2G27505, ERF2, AT1G78520, AT3G43250, AT1G24575, AT5G60805, AT1G77580, AT1G02570, PMT1, NAC053, AT5G48560, AT5G27850, AT4G02100, AT5G38720,
AT5G59960, AT5G51770, AT5G67220, AT2G28570, AT1G25480, AT3G43180, BME3, AT5G60520, AT5G09290, AT5G37320, ATL1F, PFK6, AT3G46870, AT3G08000, LIS, AT3G58440, AT5G57730, AT1G70420, AT3G49480, AT1G31935, AT1G28860, AT4G33970, AGL86, AT3G02480, AT2G35070,
AT2G35420, AT5G62780, CIPK19, AT3G52260, DCAF1, RK1, AT2G12646, AT2G38580, EXO70C2, emb1473, AT4G01760, AT1G73860, AT1G76970, CNGC7, AT1G55040, AT3G44760, AT3G45740, AT1G33500, MYB46, AT5G60060, EMB3006, HDS, AT3G19430, CHX6A, AT3G23760,
EMB2271, AT5G17090, MIR319a, AT1G26930, AT5G18970, AT1G55070, AHL1, AT3G25490, AT2G37750, AT2G15880, AT2G42910, AT2G41150, MAP2B, AT1G61240, MBF1A, AT1G67020, AT1G61350, AT5G25560, AT1G68810, AT5G39390, AT4G39110, OZF1, IMPA-1, ELF5A-3, PRX52,
AT1G52200, AT3G11350, UBP6, TTG2, RGP3, APG8A, HT1, CESA9, RABC2A, AT2G03660, AT5G56400, AT5G37540, AT3G12730, CTL2, DYT1, AT3G60960, AT2G20362, AT5G54930, AT1G55700, AT5G53100, AT5G04830, AT2G46308, AT1G77480, AT4G22592, AT5G59060,
AIG1, AT5G62340, AT5G20610, AT3G14240, CCD8, ARCK1, AT2G43180, AT3G17530, AT3G09540, GLX2-4, ATHB13, UKL3, LCR55, CSLB01, AT5G58000, AT1G13200, AT1G27470, AT3G45252, AT1G45688, ARI14, UBC29, AT3G06890, AT2G44930, PUM21, GLIP1,
GBF2, AT3G19235, AT4G26370, IAA20, AT2G38255, THH1, NRAMP6, AT1G50870, DXPS1, BLOS1, AT4G03450, COPT5, GDU2, AT4G13200, AT5G19880, AT4G20290, hemf2, AT2G24330, AT1G69252, RLM1, UMAMIT36, G3Pp2, GRP-3, AT5G22190, AAE15,
AT3G05990, EMF1, AT2G22050, AT2G05060, IDH1, SUT2, AT2G27730, PAB6, CLE41, AT4G29710, AT3G21120, AT5G37200, AT2G20970, AT1G35420, AT5G60710, AT1G73760, AT1G04720, emb2394, AGL50, AT4G17560, AT3G55190, AT5G24040, AT3G06460, AIP3, AT1G75580,
AT1G43666, HCF173, AT4G29420, DBP1, AT3G48275, AT3G18120, ABCG17, AT4G39840, AT1G07500, AT4G15810, LCR76, AT4G14780, AT4G09070, AT3G01085, AT1G68200, SAMBA, AT1G06830, CAM3, ERCC1, AT2G30270, CYCP4;3, CYP71B34, AT2G16530, sks14, TBL24,
KRP6, RTFL10, AT2G25330, NAC049, AT4G26310, RING1, AT4G30330, AT5G64010, GEX3, AT4G13620, AT3G10320, AT1G61330, AT5G60310, AT5G16120, AT3G01202, AT3G13275, AT3G10430, AT1G49350, AT1G22430, AT4G33490, AT1G17620, PP2-A3, NAC023, AT1G27000, AT3G03852,
AT1G19600, SMB, AT3G19615, AT1G30190, AT1G14910, HIR2, PFI, AT3G01513, AT2G37160, UBP1B, EDA36, AT3G01572, AT5G51470, AGL105, AT3G46070, AT5G53640, AT5G52780, AT3G28900, AT4G30020, PSD2, AT5G10660, SAUR26, SNL1, CAM6, AT4G10820,
AT2G38350, AT4G28430, AT3G03773, AT2G41415, AT1G66660, AT1G58170, AT5G20260, THAS1, GH9B15, UMAMIT27, AT2G41200, AT5G35660, AT3G52285, AT3G22104, UBP11, AT5G10620, AT1G75090, AT1G01453, SKS1, PTR5, AT1G58122, AT3G13662, AT5G26640, AL7, ATAUX2-11,
ACLB-2, AT5G25050, AT4G04090, CYCD5;1, PDX1.2, APTX, AT1G05510, AT4G34320, EDA31, MIF3, AT5G45745, MIR164a, AT3G22723, AT5G04000, AT4G15050, AT4G39670, AT2G44940, XIP1, AGL103, AT2G29800, AT1G78940, CLE20, AT1G63190, AT5G48750, AT4G37710,
AT1G67410, MHK, AT3G02100, LHCA2, AT2G39865, AT1G05270, AT1G58230, RUS2, NAC006, AT5G27560, AT1G75260, AT5G65030, AT1G05870, AT3G63006, SCE1, AT5G64220, CRL, AT2G36440, AT1G18960, AT5G04160, NRT1.7, AT1G77420, SPP1, CLL1, AT5G10580,
AGD8, ROPGEF3, AT3G16160, AT1G55140, AT2G23100, cycp3;1, AT1G10810, AT4G30260, EIF4A1, ENDO5, AT1G31450, CYP86C2, XIE, TRP1, HO4, AT5G48210, AT5G16360, PIPK11, AT3G11560, AT3G47170, AT1G50220, AT4G20820, TBL3, AT5G45020, PSP,
AT1G06148, AT3G58820, AT4G02760, AGP21, AT4G01230, AT3G23420, SERAT2;1, AT2G16405, AT1G59860, AT4G28460, AT5G57960, AT3G28610, GLP10, AT4G10507, AT5G07600, AT3G24250, AT3G56510, AT2G31271, AT3G27230, AT4G01700, AT3G06640, AT5G66180, AT3G52561, AT1G62840, AT3G51390,
AT1G58037, AT3G29635, AT2G23400, AT3G57930, AT1G34060, ATAB2, AT4G34360, DAZ1, ATL63, AT1G68730, AT1G53070, WRKY17, AT1G52870, AT4G21700, AT4G21260, AT3G57420, AT2G24410, AT3G10986, AT1G03320, AT1G76290, AT2G21680, AT2G38100, AT1G77770, AT1G05700, AT5G14610,
AT5G18910, AT5G37140, AT5G14510, RMR1, AT4G19820, UBQ12, AT3G20280, EPR1, SNRK2.9, UGT74B1, AT5G45990, AT1G21528, A7, SNRK2-8, scpl44, EC1.3, AT1G29020, AT2G42190, AT3G13690, AT1G33750, AT4G03200, FUM2, AT4G16770, AT4G36180, NdhT,
DRH1, PP2C5, DGS1, WIH1, AT2G28870, AT2G36110, AT1G22850, MIOX2, SRP2, AT2G24380, CYP89A9, AT1G26420, AT2G40450, GSTF6, AT3G61310, AT3G55890, AT4G16930, AT1G52550, AT5G41510, AT5G65290, AT5G16300, AT1G26650, GLTP1, TTN8, AT5G52410,
OFP8, AT3G23770, AT3G48550, AT3G20200, AT3G54310, AT3G60328, XTH10, AT5G05250, LHT7, GATA23, MEE48, AtNug2, AT5G25470, AGP22, AT4G28150, AT5G38610, AGO3, AT2G21670, AT5G26330, PTEN1, AT1G45240, AT5G41774, AT2G23834, AT5G62970, AT5G18090,
EXPA7, UGT71C2, DPD1, AT1G27050, CP12-2, AT1G52540, AT1G56400, AT2G30505, AT3G61035, ROD1, CYP706A7, AT2G17070, MIR399c, AT3G09980, AT1G31390, AT4G01703, IRX15-L, MAP1B, AT5G06590, AT1G16770, MYB49, XTH21, RALFL5, 5PTase12, AT5G39940,
AT1G52490, WAK5, ATDUF1, AT5G10770, GGT1, AT3G13930, AT5G37420, AT4G00467, VPS9B, AT3G12190, NAC070, AT4G14615, MES1, AT5G52700, RDUF1, ADS4, AT4G28480, RUS6, AT5G14700, ABCI12, TET14, AT2G45750, AT1G32910, KINESIN-13A, LCR31,
CPK16, CYSB, AT1G01170, LysoPL2, AT2G32450, AT5G24010, AT1G53820, AT1G54930, NAC088, MIR173, AT5G08110, AGP6, AT1G69680, AAC3, PIMT1, AT4G11560, APD2, AT2G03250, UBA 2, AT3G58877, AT3G46720, ALMT1, AT1G20920, AT3G23460, AT1G19620,
PUX2, AT4G03290, RWA1, PIRL6, BGLU1, CYP718, FEZ, DRT112, U6-29, AT3G60075, AT4G16720, SK6, RALFL32, AT3G59455, PLL4, AT1G56060, AT2G43230, TGG2, AT1G13750, RLP38, AT4G05240, GALS1, AT1G17430, AT4G20190, AT3G49925,
AT1G50470, MIR393b, AT4G24430, AT5G48310, AT1G63720, AT4G29110, GDC1, VSR7, AT5G53451, IRX1, AT5G44960, AT3G62040, AT5G14990, AT3G13857, CYP96A1, AT1G77932, AT5G05880, p24delta5, RFC3, GH9B16, BGLU31, AT4G17780, AT5G47306, AT1G68526, MIR168a,
AT1G63535, AT1G63100, AT5G09560, AT1G52460, AT1G64107, AT3G57250, AT4G11700, AT4G11590, AT1G71740, AT1G13380, AT3G07820, SDH1-2, AT2G21510, AT5G64640, AT1G74010, AT1G05990, AT1G62520, XIC, AT1G30830, AT2G12900, AT3G62590, HGO, AT2G42960, AT3G46690, AT3G52630,
AT5G39230, AT3G16680, AT2G19890, G4, AT1G04500, IQD20, AT2G04850, AT1G75650, AT4G39345, AT5G03590, AT1G61470, BGAL8, AT4G08280, AT5G06220, AT5G14011, CRF5, AT2G27630, CAO, AT1G75290, PERK4, AT1G80250, AT4G26375, AT4G31460, AT1G66430, AT3G10460,
AT2G36355, AT5G54855, TES, AT5G13880, AT3G05165, GRXC1, AT1G19170, HSFA3, AtRZ-1b, CER7, AT2G43740, AT4G09630, APL, SCAMP4, AT1G27170, AT1G28610, AT1G20070, SS3, AT4G32080, AT4G34550

Family: NAC
Product: NAC (No Apical Meristem) domain transcriptional regulator superfamily protein
GEO sample: GSM1925591
